Organism: Homo sapiens
Source: Alliance of Genome Resources disease annotations
Evidence codes: IDA direct assay; IEA electronic annotation

Associated genes (2):
- F3 (coagulation factor III, tissue factor): implicated, IDA PMID:4546024
- VWF: implicated via orthology, IEA based on Vwf (Mmu), Vwf (Rno) | implicated, IDA PMID:26239086

Further genes annotated to more specific terms (5):
- F8 (coagulation factor VIII)
- GP1BA (glycoprotein Ib platelet subunit alpha)
- ITGA2 (integrin subunit alpha 2)
- ITGA2B (integrin subunit alpha 2b)
- PLAT (plasminogen activator, tissue type)

Disease: von Willebrand's disease
A hemophilia that is a hereditary abnormality which slows the blood clotting process. It arises from a qualitative or quantitative deficiency of von Willebrand factor (vWF), a multimeric protein that is required for platelet adhesion.
Identifier: DOID:12531
Synonyms: Angiohemophilia; angiohemophilias; HEREDITARY VON WILLEBRAND DISEASE; Vascular Hemophilia; Vascular Hemophilias; vascular pseudohemophilia
Parent terms: is a hemophilia; is a blood platelet disease; is a Inherited Blood Coagulation Disease; is a Coagulation Protein Disorders
Child terms with annotated genes: von Willebrand's disease 1 (4); von Willebrand's disease 2 (3); von Willebrand's disease 3 (1); platelet-type bleeding disorder 3 (1)
